Organism: Homo sapiens
Source: ChEA3 tissue library, brain
Content: genes co-expressed with the factor in samples of this tissue

Co-expressed genes (300):
TRA2A, PTBP2, TMEM33, PHIP, TOB1, CSNK1A1, THRAP3, SKIDA1, ARID2, ZNF286A, MMS22L, EIF4E, SBNO1, ANKRD10, STRN3, MRPL42, TRIM59, THUMPD1, CASP2, MTPAP, CNOT9, CKS2, RP11-307A17.2, BAG4, PAN3,
OCLN, TMEM209, CXADR, LSM12, XRRA1, TGFBR1, SAR1A, SHISA2, ANP32E, LCLAT1, SLX4IP, TLK1, SET, SINHCAF, WTAP, ARF6, TOR1AIP2, PAFAH1B2, SRSF6, LCOR, SRSF10, MAPK1IP1L, EFNA5, H3-3B, REST,
IAH1, TMEM41B, RDH16, DPYSL2, DCLRE1C, NUP107, RP11-572P18.1, NR6A1, C2orf68, CBX5, G2E3, RO60, AASS, CAPZA1, TIA1, ALPK1, LDHAL6CP, FANCD2, MIER1, TCF23, INSR, ACSM2A, WNK3, PDCD4, FAM76A,
SOX11, SLC5A1, STMN1, C1orf56, HCAR1, USP3, CHP1, DCUN1D4, PPP1CB, BARD1, ZNF121, BCL11A, LBR, SSBP2, DDX5, SYNE2, ZNF814, G3BP1, WEE1, DAAM1, HNRNPH1, SHISAL2A, RP1-76C18.1, TMEM236, SALL4,
EIF3E, KLHL28, ZNF292, NUSAP1, TSPAN6, TRAPPC2, BCL10, RP11-286N22.8, ADNP, TBL1XR1, N4BP2, PPP6R3, LYL1, PARD6B, POGLUT1, CASP14, OLA1P3, WSB1, TECRL, PCMTD1, EYA3, KIF23, TP53BP1, CHD7, EIF2S3,
SRP9, AL365202.1, THOC2, ZFHX4, LRRC74B, RP11-153M7.3, MAP1B, ZFP42, RP5-1000K24.2, G6PC1, NCAPG, CTCFL, GLYATL1, EFCAB3, HMGB2, CCL28, TNFRSF9, CTD-2554C21.2, CHD1, ZNF518B, F2RL3, PIAS1, C9orf72, LINC02898, KIF20B,
NXNL2, GNAI3, NIBAN3, ARHGAP15, CHORDC1, ZNF22, BROX, RP4-635E18.9, KIR3DX1, POTEC, DCP2, RANBP17, UBA6, GGNBP1, SACK1F, PSMB5, SRSF3, SLFN12L, ZIC2, GCSAML, ZNF286B, IYD, NUDT19, PAPOLG, CABP4,
SFRP1, AKR1B15, HTN1, RP11-33B1.1, RPL7, SEMA3A, ETNK1, PDE6A, PKD1L2, AP002962.1, MCOLN3, NHSL1, NUP43, NFIB, MPHOSPH9, ACSM2B, SLC22A25, SREK1, NDC80, HSP90AB1, PTTG1, GIPR, FBXO48, C18orf54, TMSB15A,
SDR42E1, MDM4, SPATA6L, NUP155, CCNB2, UGT2A1, TSC22D2, LDHB, AGO3, CFAP107, ITGB3BP, IL12RB1, RP11-386I23.1, PRRG4, SLC22A16, LIX1, ALG10B, CRX, AKAP13, OTUD6A, C4orf36, FDFT1, TPH2, AICDA, CTC-359D24.3,
DYNAP, TMEM105, NUP160, OTX2, ZNF969P, HTRA4, CRLF3, ZNF43, KIF14, MDS2, RP11-490K7.4, PPIP5K2, RP11-460G11.2, CA5B, CFAP69, TTC39C, CSTF1, EYS, NANOG, NFIA, AMD1P4, CCNC, CKAP2, ZNF662, PTPN7,
C5AR2, SEC14L6, RBBP5, ELOVL6, RP11-749H20.3, TMEM68, KDM5B, CBR4, ASPM, KNSTRN, NONO, RP11-484L7.2, PSMA4, GABPB2, MCOLN2, DFFA, RP11-74M13.4, NPAP1, AEBP2, SEC22B, CEP95, SSR1, RRM1, LY9, PAPOLA,
HELB, PARP15, RGPD5, MIDEAS, INTS6, ZNF587, TIGD1, ZC3H11D, RAD52, RP11-44F14.1, TNRC6B, ASB3, PSMA2, RIMKLB, INSL6, FUBP1, DELEC1, CRACR2A, ZNF660, XRCC5, PSMB6, CLNS1A, CNOT2, CPN2, KIF18A

Transcription factor: MTF2 (metal response element binding transcription factor 2)
